# cfa-miR-187

Organism: Canis lupus familiaris
Source: miRDB v6.0
Method: targets predicted by MirTarget, scored from 50 to 100; a score above 80 is most likely real

Predicted targets, score 80 to 90 (5):
- TEX47 (testis expressed 47)
- MLLT11 (MLLT11 transcription factor 7 cofactor)
- POU1F1 (POU class 1 homeobox 1)
- NRG3 (neuregulin 3)
- GRK6 (G protein-coupled receptor kinase 6)

Transcript models since retired from RefSeq, score 80 or more (3):
- XM_003432249
- XM_014112930
- XM_014120621
